Organism: Homo sapiens
Source: ChEA3, ARCHS4 co-expression library
Content: the 300 genes whose expression follows the factor's most closely across public RNA-seq samples

Co-expressed genes (300):
RUFY3, SCN1A, PJA2, LIN7C, GCG, SCG2, SEC22B, TRIM2, NBEA, CPE, CSNK1A1, SLC30A8, PAK3, CHGB, CDC42BPA, ARFGEF3, TULP4, CNTN1, AKAP11, CAMSAP2, PREPL, CSRNP3, TSPYL1, SCG5, TTC3,
ATP6V1A, MAP2, SAR1B, KIDINS220, PTEN, REEP3, ARHGAP5, PCSK2, GLS, PAM, PFN1, TM4SF4, TTR, RO60, RIN2, PNMA2, MBNL2, CPNE3, FER, TMEM33, PPP1CB, BEX1, CLASP2, SLC41A2, RPRD1A,
NR2E3, RFX6, USP17L2, MTMR7, FAP, BTF3L4, PTGFR, SLC7A2, ETNK1, RPS15, FNIP1, CD46, NCKAP1, ANK2, PRELID3B, PRKAR1A, TMEM263, CLIP4, MARCHF6, TUSC3, NAA20, CLTC, HMGCLL1, TSPY15P, DPYSL2,
FNBP1L, FZD3, LNPK, GNAI1, TOR1AIP2, TBL1XR1, SCG3, ASXL3, KIF21A, USP17L4, PANK3, MORF4L1, CDK14, PAX6, SMARCA5, BMPR2, ZNF91, APC, LMBRD2, RPL18, TMED7, RAB3C, FNDC3A, PPP1R9A, HLTF,
BTF3P11, ATAD1, NDFIP1, PGAP1, GSTA4, TRIM23, ZNF644, MLLT11, ZYG11B, ST8SIA3, EDEM3, DST, PFN2, SCAMP1, STXBP5, OXR1, RALY, CPEB4, MOB1B, SKIC3, NOL4, PCBP1, WSB2, NDUFA5, CYBA,
RPS9, ATP9A, KIF5B, SCOC, RPL29, SHTN1, CPNE8, GUCY1A2, SCARB2, TWF1, ABCA5, PSD3, FAM76A, SERINC1, OAZ1, SCGN, RALGAPA1, CFL1, CEP170, WDFY3, UBA52, CLCN3, ARRDC4, SLC39A9, FSD1L,
UBA6, RGS17, CNTN4, DZIP3, TNPO1, DAAM1, TRIQK, PDS5B, TNKS, RAB3B, KLHL9, ZYX, CNN2, EEA1, LRP11, PCLO, CLVS2, SSX2IP, POLR2E, RGPD6, FSTL5, ZC2HC1A, ZDHHC2, BRWD1, TMEM14A,
KLHL42, RRAGD, MAPK10, ISL1, AKT3, EPS15, MYEF2, CACUL1, UBR3, PCMTD2, EIF3G, TMOD2, LCOR, MED13, CYP51A1, ERO1B, ARHGDIB, MIB1, FAU, TTC39A, VEZT, SSR1, RGS4, ELL2, AKAP9,
TP53BP1, PARM1, SNAP91, RBFOX2, TENT5A, NF1, SPIRE1, ZDHHC21, CCDC85A, ITFG1, ZC3H11A, SRP9, PALS2, RNF126, GDAP1, RPL18A, RAB3GAP2, OLFM1, TOM1L1, KALRN, ZMYND11, ARHGEF12, ZDBF2, SNX13, NOP53,
CXXC4, ANKRD50, PEMT, GNAI2, SLC25A6, SF3A2, VMA21, THAP5, ARPC1B, TRABD, HS6ST3, SYNJ2BP, CACNA2D1, TMEM259, ZKSCAN1, LCLAT1, DCAF15, CAPZB, CHD9, RUNX1T1, ABI2, PCMTD1, TASOR, EFCAB7, GFPT1,
UHMK1, CHL1, SPIN1, CSK, CBR4, STOX2, FEM1B, SLC38A4, VPS13C, MMP16, NEXMIF, RAB21, FAM171B, FAM135A, ZNF25, GRK6, USP34, PPP6R1, QPCT, MAP2K2, KIF1B, SAMD12, ADGRL3, HSPA13, UGGT2,
PPFIA2, ARHGAP21, TAOK1, SLC7A14, ANKRD46, LANCL1, CACNB2, PDK4, ST18, RPL36, IBTK, BLTP1, HCFC2, ZBTB37, SLC2A13, CAB39L, PAK5, VPS41, RASAL2, SNRPB, SYT14, TMEM26, CSNK1G2, DNM2, HECTD1

Transcription factor: ZBTB41 (zinc finger and BTB domain containing 41)
